myositis
Caenorhabditis elegans, Alliance of Genome Resources disease annotations

A myopathy characterized by muscle inflammation.

Identifier: DOID:633
Synonyms: focal myositides; Focal Myositis; Idiopathic Inflammatory Myopathies; Idiopathic Inflammatory Myopathy; Idiopathic Inflammatory Myositis; Infectious Myositides
Parent terms: is a myopathy; is a Inflammation
Child terms with annotated genes: polymyositis (16); inclusion body myositis (26); fibromyalgia (7); myositis ossificans (1); tendinitis (3)
Evidence codes: IEA electronic annotation

Associated genes (2):
- ptpn-22 (Protein-tyrosine-phosphatase): implicated via orthology, IEA based on PTPN22 (Hsa)
- rsp-3 (putative splicing factor, arginine/serine-rich 3): marker via orthology, IEA based on SRSF1 (Hsa)

Further genes annotated to more specific terms (43):
- aars-2 (Alanine--tRNA ligase, cytoplasmic)
- apl-1 (Amyloid-beta-like protein)
- cdc-48.1 (Transitional endoplasmic reticulum ATPase homolog 1)
- cdc-48.2 (Transitional endoplasmic reticulum ATPase homolog 2)
- ctl-1 (Catalase-2)
- ctl-2 (Peroxisomal catalase 1)
- ctl-3 (Catalase)
- daf-12 (Nuclear hormone receptor HR3;Nuclear hormone receptor family member daf-12)
- dbl-1 (Protein dbl-1)
- dgn-1 (Dystroglycan 1)
- dgn-2 (Peptidase S72 domain-containing protein)
- F26E4.7 (FAS1 domain-containing protein)
- F56F11.4 (AAA+ ATPase domain-containing protein)
- gst-10 (Glutathione S-transferase P 10;glutathione transferase)
- gst-23 (Glutathione S-transferase)
- hrpa-1 (Heterogeneous nuclear ribonucleoprotein A1)
- K03B8.6 (uncharacterized protein)
- kin-19 (Casein kinase I isoform alpha)
- msi-1 (RNA-binding protein Musashi homolog 1)
- myo-1 (Myosin-1)
- myo-2 (Myosin-2)
- myo-3 (Myosin-3)
- myo-5 (MYOsin heavy chain structural genes)
- nex-2 (Annexin)
- nhr-48 (Nuclear hormone receptor family member nhr-48;Nuclear receptor domain-containing protein)
- rme-2 (EGF-like domain-containing protein)
- rpt-6 (26S proteasome regulatory subunit 8)
- sax-3 (Protein sax-3)
- scav-1 (SCAVenger receptor (CD36 family) related)
- scav-2 (SCAVenger receptor (CD36 family) related)
- scav-3 (Sensory neuron membrane protein 2)
- scav-4 (SCAVenger receptor (CD36 family) related)
- scav-5 (SCAVenger receptor (CD36 family) related)
- scav-6 (SCAVenger receptor (CD36 family) related)
- slt-1 (Slit homolog 1 protein)
- sod-2 (Superoxide dismutase)
- sod-3 (Superoxide dismutase)
- sta-1 (Signal transducer and activator of transcription 1)
- tbg-1 (Tubulin gamma chain)
- unc-54 (Myosin-4)
- W01C8.5 (DM13 domain-containing protein)
- zmp-5 (Peptidase metallopeptidase domain-containing protein)
- zmp-6 (Peptidase metallopeptidase domain-containing protein)
